urinary schistosomiasis
Drosophila melanogaster, Alliance of Genome Resources disease annotations

A schistosomiasis that involves parasitic infection of the urinary tract caused by a digenetic trematode Schistosoma haematobium causing cystitis, ureteritis, fibrosis of the bladder and haematuria, which can progress to bladder cancer.

Identifier: DOID:1394
Synonyms: bladder schistosomiasis; cystitis with bilharziasis; schistosoma haematobium; schistosoma hematobium infection; Schistosoma hematobium infectious disease; schistosomiasis due to schistosoma haematobium
Parent terms: is a urinary tract infection; is a schistosomiasis; is a bladder disease
Evidence codes: IEA electronic annotation

Associated genes (1):
- Stat92E (Signal-transducer and activator of transcription protein at 92E): implicated via orthology, IEA based on STAT6 (Hsa)
